Decreased Carbon Dioxide Production MP:0008964
Mus musculus, Enrichr library MGI Mammalian Phenotype Level 4 2024

Set type: genes associated with a phenotype
Resource: http://www.informatics.jax.org/

Genes (18):
Bscl2, Ceacam1, Ces1g, Cox7a2l, Cspg4, Foxo1, Fto, Gcgr, Gyg1, Immt, Lepr, Ncoa3, Ncor2, Neu2, Oma1, Pitrm1, SERPINA3, Sirt3
